Relations of Homo sapiens ZNF24 in MSigDB transcription factor motif sets, through Pathway Commons

ZNF24 has its expression controlled by E4F1; ELK1; ETS1; FOXO4; GABPA; GABPB2; MAZ; NR3C1.